# promethazine

Organism: Homo sapiens
Source: DrugCentral

Targets (34):
- ADRA2B (adrenoceptor alpha 2B): pKi 7.62; gpcr
- CHRM2 (cholinergic receptor muscarinic 2): pKi 7.921; gpcr
- ADRA1A (adrenoceptor alpha 1A): gpcr
- SLC6A4 (solute carrier family 6 member 4): pIC50 5.12; transporter
- CYP2D6 (cytochrome P450 family 2 subfamily D member 6 (gene/pseudogene)): pKi 5.42; enzyme
- HTR6 (5-hydroxytryptamine receptor 6): pKi 5.948; gpcr
- SLC6A2 (solute carrier family 6 member 2): pKi 5.376; transporter
- ADRA2C (adrenoceptor alpha 2C): pKi 6.452; gpcr
- DRD2 (dopamine receptor D2): pKi 6.609; gpcr
- HRH2 (histamine receptor H2): pKi 5.941; gpcr
- DRD1 (dopamine receptor D1): pKi 5.863; gpcr
- HTR2A (5-hydroxytryptamine receptor 2A): pKi 6.77; gpcr
- SCN3A (sodium voltage-gated channel alpha subunit 3): pIC50 5.16; ion channel
- SCN2A (sodium voltage-gated channel alpha subunit 2): pIC50 5.16; ion channel
- CHRM1 (cholinergic receptor muscarinic 1): pKi 8.479; gpcr
- HRH1 (histamine receptor H1): antagonist; mechanism of action; pKi 9.62; gpcr
- BCHE (butyrylcholinesterase): pKi 7.1; enzyme
- SLC22A1 (solute carrier family 22 member 1): pIC50 4.45; transporter
- SCN1A (sodium voltage-gated channel alpha subunit 1): pIC50 5.16; ion channel
- ADRA1D (adrenoceptor alpha 1D): pKi 7.495; gpcr
- HTR2C (5-hydroxytryptamine receptor 2C): pKi 8.188; gpcr
- CHRM3 (cholinergic receptor muscarinic 3): pKi 8.382; gpcr
- HRH4 (histamine receptor H4): pKi 6.823; gpcr
- PRNP (prion protein (Kanno blood group)): pEC50 5.1; surface antigen
- HTR2B (5-hydroxytryptamine receptor 2B): pKi 7.367; gpcr
- SIGMAR1 (sigma receptor chaperone 1): pKi 6.921; membrane receptor
- ADRA2A (adrenoceptor alpha 2A): pKi 6.592; gpcr
- DRD3 (dopamine receptor D3): pKi 6.721; gpcr
- CHRM5 (cholinergic receptor muscarinic 5): pKi 8.48; gpcr
- HTR1A (5-hydroxytryptamine receptor 1A): pKi 5.829; gpcr
- CALM1 (calmodulin 1): pIC50 4.22; cytosolic other
- GFER (growth factor, augmenter of liver regeneration): pAC50 6.44; enzyme
- AOX1 (aldehyde oxidase 1): pIC50 6.292; enzyme
- CHRM4 (cholinergic receptor muscarinic 4): pKi 8.975; gpcr
